intercellular
Homo sapiens, Harmonizome dataset GeneRIF Biological Term Annotations

Set type: biological term
Association: gene-biological term associations from literature-supported statements describing functions of genes
Measurement: association by literature curation

Genes (177):
ABCB1, ABCC1, ACTN1, ADGRG6, ANOS1, AOC1, ATM, ATP1B1, ATP2A2, ATP2B1, ATXN1, ATXN7, AURKB, BDNF, BMP15, BMP2, BMP4, CAV1, CCN2, CCR5, CD151, CD209, CD44, CD47, CD55,
CD81, CD82, CD9, CD93, CDH1, CDH11, CDH13, CDH3, CDH5, CEACAM6, CHGA, CLDN1, CLDN5, CLDN7, CLEC4M, CP, CRIPTO, CSF2RB, CTNNB1, CTNND1, CTTN, CX3CL1, CX3CR1, CXCL10, CXCL8,
DAG1, DLG1, DPAGT1, DSG1, DSG2, DUT, EDN1, EFNA1, EGFL7, EGFR, ENTPD1, EPCAM, ERCC3, ESR1, F2RL1, FCER2, FCGR1A, GDF5, GDF9, GJA1, GJA4, GJA8, GJB1, GJB2, GJC1,
GJD2, GJD4, GUCY1A2, HGF, HMGCR, HP, HRH1, ICAM1, ICAM2, ICAM3, IFNG, IGFBP1, IKBKG, IL33, IL6, ITGA2B, ITGAL, ITGAV, ITGB2, ITGB3, JAK1, JUP, KAZN, KIF2A, KIT,
KRAS, KTN1, LGALS3, LINGO1, MAPK14, MIR126, MIR199A1, MIR199A2, MIR214, MIR320B1, MT1A, MUC1, MYD88, MYOCD, NFKB1, NGF, NPHS1, OCLN, P2RY12, P2RY2, PAK1, PANX1, PECAM1, PKP3, PLA2G2A,
PLAT, PRKCA, PRNP, PROM1, PSEN1, PTK2, PTPRC, RETN, RETREG1, RHAG, RHOD, RORA, SAMHD1, SDCBP, SELE, SELL, SELP, SELPLG, SEMA3A, SERPINB5, SMC3, SOD1, SP1, SPINT2, SPP1,
SRC, STS, SYK, TEX14, TF, TGFA, TGFB1, TIMP1, TJP1, TJP2, TLN1, TLR2, TLR4, TNC, TNF, TNFRSF10B, TNFRSF11B, TP53, TRAP1, VAV1, VCAM1, VPS4A, WNT5A, YBX1, ZEB1,
ZEB2, ZFYVE26
